Organism: Caenorhabditis elegans
Source: Gene Ontology annotations
Aspect: molecular function
Evidence codes: IEA electronic annotation

Genes annotated directly (1):
- pcaf-1: enables, IEA

GO term: histone H3K9 acetyltransferase activity
Catalysis of the reaction: acetyl-CoA + histone H3 L-lysine (position 9) = CoA + histone H3 N6-acetyl-L-lysine (position 9).
Identifier: GO:0043992
Synonyms: histone acetylase activity (H3-K9 specific); histone acetyltransferase activity (H3-K9 specific); histone H3-K9 acetyltransferase activity; histone lysine N-acetyltransferase activity (H3-K9 specific)
Parent terms: is a histone H3 acetyltransferase activity
